Organism: Mus musculus
Source: miEAA, miRPathDB GO Biological process mature

microRNAs (20):
- mmu-miR-1194
- mmu-miR-1224-5p
- mmu-miR-151-5p
- mmu-miR-1843a-3p
- mmu-miR-1968-5p
- mmu-miR-3058-5p
- mmu-miR-3074-1-3p
- mmu-miR-3077-3p
- mmu-miR-328-3p
- mmu-miR-331-3p
- mmu-miR-335-5p
- mmu-miR-344-3p
- mmu-miR-344c-3p
- mmu-miR-3475-3p
- mmu-miR-378a-3p
- mmu-miR-409-3p
- mmu-miR-486a-5p
- mmu-miR-486b-5p
- mmu-miR-493-3p
- mmu-miR-673-3p

microRNA set: adaptive immune response
